Organism: Homo sapiens
Source: Enrichr library ENCODE Histone Modifications 2015 (part 2 of 2)
Set type: genes marked by a histone modification in a cell type, from ChIP-seq
Resource: http://genome.ucsc.edu/ENCODE/downloads.html

Genes, continued:
MARCHF4, MARCHF8, MARCHF9, MAT2B, MBD2, MBNL3, MBOAT4, MC1R, MC4R, MCAT, MCC, MCF2L, MCHR1, MCMDC2, MCRIP2, MCTS1, MDM4, MDP1, MDS2, MECOM, MED24, MEDAG, MEGF10, MEGF11, MEOX1,
MESP1, MESP2, METTL2B, MFAP4, MFN2, MFSD2A, MGA, MGAM, MGARP, MGC14436, MGC16703, MGST1, MGST2, MIA, MIA2, MIAT, MID1, MID1IP1, MIEF2, MIEN1, MINPP1, MIOS, MIOX, MIR122, MIR1226,
MIR124-3, MIR125A, MIR126, MIR1282, MIR1284, MIR1293, MIR1307, MIR130B, MIR137, MIR145, MIR148A, MIR148B, MIR152, MIR153-1, MIR181C, MIR181D, MIR1827, MIR190A, MIR1914, MIR210, MIR2117, MIR2276, MIR23AHG, MIR301A, MIR301B,
MIR3064, MIR3065, MIR30D, MIR3136, MIR3148, MIR3185, MIR3198-1, MIR3199-1, MIR31HG, MIR338, MIR345, MIR34C, MIR3591, MIR3605, MIR3648-1, MIR3649, MIR3650, MIR3677, MIR3679, MIR3680-1, MIR3684, MIR3687, MIR374A, MIR378D2, MIR3913-1,
MIR3913-2, MIR3917, MIR3925, MIR3926-1, MIR3926-2, MIR3936, MIR3939, MIR3973, MIR425, MIR4257, MIR4279, MIR4285, MIR429, MIR4295, MIR4312, MIR4322, MIR4323, MIR4435-1, MIR4435-2, MIR4482, MIR4483, MIR4489, MIR449C, MIR4500HG, MIR4522,
MIR4526, MIR4536-1, MIR454, MIR4646, MIR4657, MIR4678, MIR4707, MIR4708, MIR4727, MIR4733, MIR4739, MIR4757, MIR4758, MIR4779, MIR4781, MIR4788, MIR4790, MIR4792, MIR4795, MIR5047, MIR505, MIR545, MIR548AD, MIR550A2, MIR550A3,
MIR550B2, MIR580, MIR591, MIR628, MIR647, MIR648, MIR657, MIR663A, MIR676, MIR759, MIR9-2, MISO1, MIX23, MKRN1, MKS1, MLLT10P1, MLLT11, MLST8, MLX, MLXIPL, MMP10, MMP11, MMP15, MMP16, MMP19,
MMP7, MMP9, MMRN2, MOB2, MOGAT3, MON1A, MORC2, MORC4, MORN4, MORN5, MOSPD1, MOV10, MPP3, MPZL3, MRAS, MREG, MRGPRF, MROCKI, MRPL16, MRPL22, MRPL43, MRPL52, MRPL53, MRPS10, MRPS14,
MRS2, MSMB, MSRB3, MST1, MST1P2, MSX2P1, MT1A, MT1DP, MT1F, MT3, MTCH2, MTG1, MTHFD1L, MTMR9LP, MTX1, MUC1, MUC5B, MUS81, MX1, MX2, MYBPC2, MYCBPAP, MYCN, MYD88, MYDGF,
MYEF2, MYLK3, MYO3B, MYOCD, MYOM2, MYOM3, MYOT, MYOZ1, MYRIP, MYZAP, NAALAD2, NAALADL2, NADK, NAE1, NAGLU, NALCN, NALF1, NAPG, NAPSA, NAT8, NAV2-AS4, NAXD, NBL1, NBN, NBPF10,
NBPF15, NCALD, NCAM1, NCKAP5, NCR1, NDFIP1, NDRG2, NDRG3, NDST3, NDUFA3, NDUFAF3, NDUFC2, NDUFC2-KCTD14, NECAB1, NECAB3, NECTIN3-AS1, NEFL, NEGR1, NEIL1, NEK3, NEK5, NELL1, NENF, NES, NEUROD1,
NEUROD4, NEUROD6, NEUROG1, NEXN, NFASC, NFATC4, NFE2, NFKBIB, NFKBIL1, NFU1, NHERF4, NHLRC1, NHLRC4, NHSL1-AS1, NIBAN1, NINJ2, NIT2, NKAPP1, NKX1-2, NKX2-1, NKX2-3, NKX2-5, NLRP12, NLRP14, NME2,
NME9, NMRAL1, NMUR1, NOAZFP, NOC3L, NOD2, NOL9, NOP10, NPL, NPNT, NPTX1, NPY1R, NPY5R, NPY6RP, NR0B2, NR1H4, NR1I2, NR4A1, NRAD1, NRAS, NRBF2, NRG4, NRN1, NRN1L, NRSN2,
NSD1, NSFL1C, NSG1, NSMCE1, NT5C, NT5C3B, NT5DC2, NTN3, NTS, NTSR2, NUDT17, NUDT19, NUDT7, NUGGC, NUP210L, NUP58, NUPR1, NWD1, NXPE3, NXPH1, OAS2, OAS3, OASL, OAZ3, OBSL1,
OCA2, OCIAD2, ODAPH, OGDHL, OGFR, OLFML3, OLIG1, OLR1, OPLAH, OR4K17, OR4N2, OSBPL7, OSBPL9, OTUB1, OTX1, OVOL2, OXA1L, OXCT1, OXGR1, OXTR, P2RX1, P2RX3, P2RX4, P2RX7, P2RY11,
P2RY8, PABPC1L, PABPN1, PACC1, PACRG, PAFAH1B3, PAIP1, PALM2AKAP2, PALMD, PAM, PAQR6, PAQR7, PARD3B, PARD6A, PARN, PARP10, PARP14, PARP6, PARP9, PBK, PBX4, PC, PCBP4, PCCB, PCDH10,
PCDHA4, PCDHB1, PCDHB2, PCDHGA1, PCGF6, PCK1, PCK2, PCNX3, PCP4L1, PCSK1N, PCSK2, PCSK4, PCSK9, PCYT1B, PDCD1LG2, PDE1B, PDGFRA, PDGFRB, PDGFRL, PDIA5, PDK2, PEAK1, PEAK3, PELI3, PER3,
PES1, PEX11G, PEX19, PFDN5, PFKL, PGCKA1, PGGT1B, PGRMC1, PHACTR4, PHAX, PHC1, PHF20, PHF8, PHKG1, PHLDB3, PI3, PIANP, PICSAR, PIGC, PIGL, PIGO, PIGP, PIH1D1, PIK3IP1, PIP5K1C,
PIPOX, PIR, PIR-FIGF, PISD, PKIA, PKP3, PLA1A, PLA2G12B, PLA2G1B, PLA2G4C, PLA2G7, PLAGL1, PLBD1, PLCD4, PLCXD1, PLD6, PLEKHA4, PLEKHA8, PLEKHD1, PLEKHG1, PLEKHG3, PLEKHG4, PLEKHG7, PLEKHN1, PLEKHS1,
PLIN4, PLP2, PLPPR1, PMCH, PMPCB, PNMA8A, PNPLA2, PNPLA4, PNPLA7, POC1B, POC1B-GALNT4, PODNL1, POLE2, POLR1B, POLR1F, POLR2K, POLR3B, POMC, POMP, POPDC1-AS1, PP14571, PPA2, PPAN, PPAN-P2RY11, PPBP,
PPCDC, PPID, PPM1L, PPM1N, PPP1CA, PPP1R14A, PPP1R14D, PPP1R1A, PPP1R3E, PPP2R2A, PPP2R5B, PPP4R4, PPT1, PRAF2, PRCD, PRDM12, PRDM9, PRDX1, PREX2, PRG4, PRKAG2, PRLR, PRM3, PROCA1, PRODH,
PROS1, PROSER3, PROZ, PRPF18, PRPF8, PRPSAP2, PRR11, PRR15, PRR19, PRR29, PRRC1, PRRG2, PRRT2, PRRT4, PRRX1, PRRX2, PRSS22, PRSS3, PRSS33, PRSS36, PRSS48, PRSS8, PRTFDC1, PRUNE2, PRX,
PSAPL1, PSEN2, PSMB10, PSMB11, PSMB8, PSMC1, PSMD8, PSMG2, PSORS1C2, PSTK, PTAFR, PTCH1, PTCH2, PTCHD1, PTGDS, PTGER3, PTGIR, PTGS2, PTK7, PTPN5, PTPRCAP, PTPRD, PTPRE, PTTG1, PURPL,
PVALEF, PWWP3B, PXMP2, PYCR1, PYGO1, PYM1, PYROXD2, QDPR, QRFP, QRFPR, R3HCC1L, R3HDML, RAB13, RAB25, RAB29, RAB36, RAB39B, RAB3B, RAB3D, RAB3GAP1, RABIF, RAD51AP2, RAD51C, RAD9B, RADX,
RAET1L, RALYL, RAP1GAP2, RASAL1, RASGEF1B, RASGRF1, RASGRP2, RASIP1, RASL10B, RASL12, RASSF4, RBAK, RBAK-RBAKDN, RBBP6, RBBP9, RBM11, RBM12, RBM3, RBM41, RBM45, RBMY3AP, RBP5, RBPJL, RCAN2, RCCD1,
RCN1, RCN2, RDH12, RDH5, RDM1, RECK, REEP1, REEP2, RELB, REM1, RERG, RFESD, RFPL2, RFTN1, RFX4, RGS14, RGS16, RGS6, RGS7BP, RGS9, RHBDL2, RHOBTB3, RHOJ, RHOT2, RIBC1,
RIC3, RIF1, RIIAD1, RILP, RIMS2, RINL, RIPOR2, RIPPLY2, RLN1, RLN2, RMP64, RNASE1, RNASE7, RNASEH2B, RNASEL, RNF125, RNF128, RNF130, RNF14, RNF141, RNF144A, RNF152, RNF180, RNF182, RNF223,
RNF224, RNF39, RNF40, RNU12, ROR2, ROS1, RP1, RP9P, RPL19P12, RPL36, RPL36A, RPL36A-HNRNPH2, RPL37, RPL38, RPP25, RPS27, RPS3, RPS6KB2, RPUSD3, RRP12, RRP7A, RSAD2, RSKR, RSPO1, RSPO2,
RSPO4, RTBDN, RTL8B, RTL9, RTN4RL1, RUBCNL, RUFY3, RUFY4, RUNX1, RWDD2A, RXYLT1, RYR2, S100A11, S100A12, S100A2, S1PR3, SAA4, SACK1A, SACS, SAE1, SAMD12-AS1, SAMD13, SARS1, SART3, SAT2,
SAYSD1, SBK2, SBSN, SCAND1, SCARA5, SCARNA16, SCARNA20, SCARNA6, SCEL, SCG3, SCGB1D2, SCGB2A1, SCIN, SCP2, SCRN1, SCRN2, SDAD1, SDC2, SDE2, SDHAF4, SDS, SEBOX, SEC14L1, SEC14L2, SEC14L5,
SEC16B, SELENOH, SELENOP, SELL, SEMA3B, SEMA3E, SEMA3G, SEMA7A, SEPHS2, SEPTIN12, SEPTIN6, SERF2-C15ORF63, SERHL2, SERINC4, SERP1, SERPINA1, SERPINA10, SERPINA6, SERPINB6, SERPIND1, SERPINF2, SERPINH1, SERTAD4-AS1, SET, SETD1A,
SETD6, SETD9, SETMAR, SEZ6L2, SFRP4, SFT2D3, SFTPB, SFXN1, SGCZ, SGK1, SH3BP1, SH3GL2, SH3TC2, SH3YL1, SHCBP1, SHE, SHF, SHISA3, SHISA7, SHISAL1, SHISAL2B, SHROOM1, SHROOM3, SHROOM4, SHTN1,
SIL1, SIPA1, SIRAL2, SIRT2, SIT1, SKA2, SLAMF7, SLAMF9, SLC10A5, SLC15A1, SLC16A11, SLC17A1, SLC17A4, SLC19A3, SLC1A5, SLC22A10, SLC22A17, SLC22A20P, SLC24A4, SLC25A18, SLC25A20, SLC25A26, SLC25A34, SLC25A35, SLC25A48,
SLC26A1, SLC26A6, SLC27A2, SLC28A1, SLC29A2, SLC29A3, SLC2A11, SLC2A12, SLC2A3, SLC32A1, SLC35B2, SLC35C1, SLC35E3, SLC35G6, SLC38A7, SLC39A11, SLC39A5, SLC46A1, SLC46A2, SLC4A2, SLC4A8, SLC52A3, SLC5A11, SLC5A9, SLC61A1,
SLC66A1LP, SLC67A1-AS, SLC68A1, SLC6A11, SLC6A17, SLC6A19, SLC6A4, SLC6A5, SLC75A1, SLC7A10, SLC7A5P1, SLC7A7, SLC7A9, SLC8A1, SLC8A3, SLC9A9, SLC9B1, SLC9B2, SLC9D1, SLCO1B3, SLCO4C1, SLCO5A1, SLEAR, SLFN12L, SLFN13,
SLITRK6, SLN, SLPI, SMIM10, SMIM3, SMIM43, SMIM5, SMPDL3A, SMPDL3B, SMYD3, SMYD5, SNAP23, SNAP91, SNAPIN, SNAR-E, SNCA, SNCB, SND1-IT1, SNHG20, SNORA23, SNORA37, SNORA40, SNORA41, SNORA53, SNORA54,
SNORA55, SNORA61, SNORA65, SNORA66, SNORA68, SNORA69, SNORA71A, SNORA71C, SNORA71D, SNORA71E, SNORA80E, SNORD103C, SNORD105, SNORD111B, SNORD114-1, SNORD114-15, SNORD114-18, SNORD114-24, SNORD114-27, SNORD114-5, SNORD117, SNORD11B, SNORD121B, SNORD124, SNORD19,
SNORD1B, SNORD22, SNORD35A, SNORD37, SNORD38B, SNORD42A, SNORD47, SNORD4B, SNORD51, SNORD52, SNORD58C, SNORD59B, SNORD72, SNORD73A, SNORD81, SNORD86, SNORD99, SNPH, SNRNP27, SNRNP48, SNRNP70, SNRPB2, SNX1, SNX12, SNX15,
SNX16, SNX6, SNX8, SOCS2, SOSTDC1, SOX13, SOX14, SP100, SP110, SP140L, SP5, SP8, SPACA6, SPATA17, SPATA31E1, SPATA41, SPATA6L, SPG11, SPIB, SPINK13, SPINK2, SPMIP10, SPMIP8, SPOCD1, SPOCK3,
SPOP, SPP1, SPRED3, SPRY1, SPRY3, SPSB4, SPTSSB, SRA1, SRI, SRP19, SRRM3, SRSF4, SRSF8, SSR1, SSR2, SSR4P1, SSTR2, SSUH2, ST20-AS1, ST6GALNAC4, ST8SIA5, STAC, STAG3, STARD13, STAT5A,
STC2, STEAP4, STING1, STK26, STK3, STK32A, STK38L, STMN1, STMN3, STMN4, STMND1, STPG2, STRA6, STUM, STXBP5L, SUGCT, SUGT1P1, SULF2, SULT1A2, SULT1C2, SULT1C4, SULT2A1, SUMF1, SUMO2, SUN3,
SUPT20H, SURF1, SURF2, SUSD2, SV2B, SV2C, SVEP1, SVOP, SYBU, SYK, SYNE1, SYNGR1, SYNGR3, SYNGR4, SYNJ2BP, SYNJ2BP-COX16, SYT13, SYT5, SYTL1, SYTL5, SZRD1, TACR1, TACR3, TAF1C, TAFA2,
TAFA4, TAGAP, TAGLN, TANK, TAPBPL, TARBP1, TARP, TAS1R1, TAS1R3, TATDN2, TAX1BP1, TBC1D12, TBC1D13, TBC1D15, TBC1D19, TBC1D9B, TBCEL, TBKBP1, TBX1, TBX21, TBXT, TCAP, TCEAL1, TCEAL4, TCEAL5,
TCEAL8, TCEAL9, TCF21, TCF24, TCN1, TCN2, TCTN2, TDRD10, TDRD5, TEAD2, TEKT1, TEKT3, TEKT4, TEKTIP1, TENM2, TENT5D, TERT, TEX14, TEX19, TEX22, TEX30, TF, TFCP2L1, TFDP2, TFEB,
TFEC, TFF3, TFPI, TGFB3, TGIF2, THAP3, THEM4, THOC2, THPO, THSD1, THUMPD1, THUMPD2, TIAM2, TICAM2, TIMM21, TIMM50, TINAG, TIPE2, TJP2, TJP3, TK2, TLCD5, TLE2, TLE5, TLL2,
TLN2, TLR1, TLR10, TLR2, TLR5, TM4SF19, TM4SF19-DYNLT2B, TM4SF5, TM7SF2, TM9SF2, TMC4, TMC6, TMCO2, TMCO6, TMED6, TMEM101, TMEM102, TMEM106C, TMEM108, TMEM109, TMEM121B, TMEM132E, TMEM135, TMEM140, TMEM143,
TMEM144, TMEM14A, TMEM150B, TMEM151A, TMEM184A, TMEM196, TMEM202, TMEM212, TMEM216, TMEM223, TMEM229A, TMEM242, TMEM26, TMEM272, TMEM277P, TMEM278, TMEM40, TMEM72, TMEM74, TMEM74B, TMEM82, TMEM86A, TMEM86B, TMEM9, TMEM98,
TMLHE, TMOD1, TMOD4, TMPRSS2, TMSB15A, TMSB15B, TMT1A, TMT1B, TNFAIP6, TNFAIP8L2-SCNM1, TNFRSF10C, TNFRSF10D, TNFRSF14, TNFRSF17, TNFRSF19, TNFRSF8, TNFSF10, TNFSF13B, TNFSF18, TNIP2, TNK1, TNNC1, TNNT1, TNS1, TOM1,
TOM1L1, TOMM20, TOR1AIP2, TP53, TP53I3, TPBG, TPD52L1, TPH2, TPM4, TPP1, TPSG1, TRA2B, TRAFD1, TRDMT1, TREX1, TRHDE, TRIM14, TRIM15, TRIM16, TRIM21, TRIM22, TRIM36, TRIM4, TRIM44, TRIM5,
TRIM6, TRIM68, TRIM71, TRIML2, TRIOBP, TRIP6, TRIQK, TRO, TRPC4, TRPC4AP, TRPC6, TRPM4, TRPM6, TRPM8, TRPV2, TSC22D3, TSFM, TSHR, TSHZ1, TSPAN1, TSPAN10, TSPAN13, TSPAN16, TSPAN33, TSPYL5,
TSSC4, TTC12, TTC13, TTC16, TTC27, TTC3, TTC32, TTC4, TTF1, TTLL11, TTR, TTTY14, TUBAL3, TUBB2B, TUBG2, TUSC1, TUSC2, TUSC3, TWIST2, TWNK, TXNDC15, TXNIP, TYW2, UBA2, UBE2D1,
UBE2H, UBE2V1, UBL4A, UBR3, UBXN1, UBXN2B, UCP1, UCP3, UFSP1, UGT1A3, UGT1A7, UGT1A9, UGT2A3, UGT2B15, UGT2B28, UGT2B7, UGT8, UHMK1, ULK3, UNC119, UNC119B, UNC5CL, UPK2, UPK3A, UPK3B,
UPRT, UQCC1, UQCC4, URAD, URGCP-MRPS24, USP16, USP27X, USP33, USP9Y, USPL1, UTY, VAC14, VAMP1, VAMP8, VANGL2, VAT1L, VAV3, VAX1, VEGFD, VENTX, VEPH1, VGF, VHL, VIL1, VNN3P,
VPS29, VPS37D, VPS51, VPS8, VSNL1, VSTM2A, VTCN1, VTI1B, VWA2, VWA5A, VWDE, WARS1, WASH2P, WASHC3, WDR11, WDR13, WDR18, WDR25, WDR36, WDR41, WDR48, WDR77, WDR97, WFDC1, WFDC2,
WHAMM, WIF1, WIPF2, WNT10A, WNT2, WT1-AS, WWP2, XKR5, XKRX, XPNPEP1, XYLB, YPEL3, YTHDC1, ZBBX, ZBED6, ZBTB14, ZBTB17, ZBTB18, ZBTB32, ZBTB39, ZBTB47, ZBTB8A, ZBTB8B, ZC2HC1C, ZC3H12B,
ZC3H12D, ZC3H4, ZC3HC1, ZC4H2, ZCCHC12, ZCCHC18, ZDHHC1, ZDHHC21, ZDHHC22, ZDHHC8BP, ZEB2-AS1, ZFAT, ZFHX4, ZFP3, ZFP36, ZFP69B, ZFPM1, ZFYVE27, ZG16B, ZIC5, ZKSCAN1, ZKSCAN5, ZMYM1, ZMYND10, ZMYND15,
ZNF146, ZNF16, ZNF169, ZNF17, ZNF181, ZNF204P, ZNF214, ZNF215, ZNF217, ZNF22, ZNF22-AS1, ZNF221, ZNF222, ZNF229, ZNF233, ZNF235, ZNF239, ZNF24, ZNF254, ZNF264, ZNF280A, ZNF280B, ZNF283, ZNF284, ZNF30,
ZNF341, ZNF343, ZNF365, ZNF396, ZNF418, ZNF473CR, ZNF474, ZNF485, ZNF488, ZNF512, ZNF518A, ZNF542P, ZNF544, ZNF546, ZNF569, ZNF570, ZNF571, ZNF572, ZNF573, ZNF575, ZNF585A, ZNF585B, ZNF593, ZNF607, ZNF608,
ZNF616, ZNF628, ZNF644, ZNF653, ZNF678, ZNF696, ZNF704, ZNF707, ZNF713, ZNF771, ZNF774, ZNF780B, ZNF804B, ZNF814, ZNF843, ZNF850, ZNF853, ZNF862, ZNF883, ZNHIT3, ZNRF2, ZP3, ZRANB2, ZSCAN29, ZSWIM2,
ZXDA

Gene list: H3K4me1 A549 hg19
